GO term: iris morphogenesis
Species: Homo sapiens
Database: Gene Ontology annotations
Description: The process in which the iris is generated and organized. The iris is an anatomical structure in the eye whose opening forms the pupil. The iris is responsible for controlling the diameter and size of the pupil and the amount of light reaching the retina.
Identifier: GO:0061072
Parent terms: is a anatomical structure morphogenesis; part of camera-type eye morphogenesis
Aspect: biological process
Evidence codes: IEA electronic annotation; IMP mutant phenotype; ISS sequence or structural similarity

Genes annotated directly (8):
- WNT2 (Wnt family member 2): involved in, ISS PMID:16258938
- HIPK2 (homeodomain interacting protein kinase 2): involved in, IEA
- HIPK1 (homeodomain interacting protein kinase 1): involved in, IEA
- WNT2B (Wnt family member 2B): involved in, ISS PMID:16258938
- PAX6 (paired box 6): involved in, IMP PMID:7550230
- PITX2 (paired like homeodomain 2): involved in, IMP PMID:9437321
- FOXE3 (forkhead box E3): involved in, IEA; ISS PMID:17064680
- WNT9A (Wnt family member 9A): involved in, ISS PMID:16258938
